DLX3 human tf ARCHS4 coexpression
Homo sapiens, Enrichr library ARCHS4 TFs Coexp

Set type: genes whose expression correlates most with the named gene across public RNA-seq samples
Resource: http://amp.pharm.mssm.edu/archs4

Genes (299):
ESRP1 SAMD9 TCHH ZBTB42 PRSS8 KRT28 PSAPL1 PM20D1 CRB3 GJB3 CDH1 VSIG8 LY6D KRT8 CST6 BAIAP2L1 ASPRV1 SSH3 KRT77 KRTAP3-1 FOXN1 CORO1B MSX1 KRT33B KRT80
CPA4 KRTAP1-1 ENDOU KRTAP4-4 SFN KRT85 KRTAP9-9 KRTAP9-3 KRTAP1-3 KRT14 HR KRT9 PGLYRP4 GJB6 LLGL2 P2RY6 YAP1 KRT79 LAD1 GRHL1 LYPD3 ANXA8L1 ZNF750 LY6G6C SACK1G
KRTAP5-7 SH2D4A KRTAP19-1 MROH6 MRPL42P4 GRHL3 KRT35 PPIA DAG1 GPRC5A SBSN KLF5 RAB1B KLK6 PTGES S100A3 LY6E KRTAP5-10 CALML3 JAG2 KRTAP2-2 BCAM DCUN1D5 CLTB RAB25
KLK10 CYP4F22 CAPN1 KRTAP9-8 CH507-9B2.2 RPS6KA4 GANAB PKP3 PSORS1C2 KRT27 CTC-518B2.8 IFI6 WWC1 LCE1B USP43 IFI27 TINAGL1 KRT31 ANXA9 KRTAP9-2 HSD3B1 PLA2G4F KRT71 AWAT2 XAGE2
KRTAP26-1 KREMEN2 TRIP6 PPL DGAT2L6 C1QTNF6 LCE2B GALNT3 NHSL3 ADAM15 VTCN1 HSPB1 IQANK1 NCCRP1 HOXC13 FABP9 AP1M2 LARGE2 OVOL1 KRTAP4-7 ACTN4 AMOTL2 KRTAP4-6 MROH3P S100A16
EVPLL RPL8 SERPINA12 WFDC5 TMPRSS13 KRTAP1-5 KRT83 GPRC5D ABCA12 ST14 MYOF GJB4 KRTAP3-2 KRTAP5-8 GATA3 RHOV KRTAP10-10 KRTAP9-4 KRTAP9-7 DSC3 COL17A1 KRT74 EPHB4 ILRUN PLCB3
CEP170B KRTAP2-1 PPP1R13L KRT10 RIPK4 SP6 PLA2G2F PRRG2 NR2F6 DNASE1L2 CD9 ALDH3B2 GJB5 PRSS22 TGM7 CASP14 VANGL1 KRT19 CERS3 KRT32 KRTAP8-1 EIF4G1 TINCR ELOVL3 CRYBG2
SULT2B1 LIPK GRHL2 JUP CLIC3 CAPNS2 KRT18 MAB21L4 KRTAP11-1 TFAP2A ATP6V1B1 DMKN EVPL LORICRIN S100A10 PROM2 LGALS3BP CTSV CDSN TFAP2C S100A11 ATP6V1C2 KPLCE LGALS7B LGALS7
SMARCD2 SOX15 HNRNPUL2-BSCL2 ADRM1 CARD18 CLDN4 ATP6V0A4 IFIT1 CBLC LAMA5 XG PKP2 KRTAP3-3 PERP SACK1H SLC27A4 SPINT1 KRT34 PRR9 NLRP2 DLX4 KRTAP4-3 GRAMD2A SPINT2 CDH3
EPS8L2 ESRP2 IFIT3 LSR RARG KRTAP4-12 CLDN3 KRTAP4-8 CDC42BPG UPK3B LCE1C RHOD ADGRF4 TCHHL1 KRTAP4-1 KRT1 RBBP8NL EMP2 SUSD2 ANLN TRIM29 MSX2 CALML5 PPP1R14B PKP1
OAS3 TSPAN15 SERPINB5 HERC6 RAD23B KRTAP5-2 KRT82 HACD2 KRTAP7-1 GPR87 RAC1 SPRR4 SACK1B AWAT1 SAPCD2 PNLIPRP3 NTF4 MYO1C MAL2 TACSTD2 KRT25 DSP ALPP KDM2A PGLYRP3
WNT10A NUTF2P2 EPN3 TEAD3 KRTAP4-9 TMEM79 IVL NECTIN4 KRTAP16-1 NECTIN1 KRT33A ALOX15B LYPD6B KRTAP12-2 SLC39A1 KRTAP5-1 KRTAP10-7 CNOT12 SERINC2 DLG5 STIP1 TRIML1 KPRP ANXA8
